Set: BASAL PART OF CELL
Species: Homo sapiens
Database: Enrichr library COMPARTMENTS Curated 2025
Set type: proteins located in a subcellular compartment
Resource: https://compartments.jensenlab.org/Search

Genes (226):
SLC22A3 PHLDB2 ABCC10 SLC26A5 SLC29A4 SLCO2A1 SLCO1B1 SLC16A8 CTNNB1 SLC16A5 ERBIN SLCO4A1 TRPC4 CDH17 TF PRKD2 ATP6V1B1 STX2 MARVELD2 MINDY4 ABCC5 ABCA8 CD44 ERBB4 TLR9
SLCO1A2 ERBB3 NOD2 PIANP SLC39A8 KCNJ4 SLC4A10 CHRM3 SLC41A1 TGFBR3 SLTM SLC11A2 SLC16A7 SLC39A14 SLC7A1 ATP7A CEACAM5 SLC4A7 SLC16A1 SLC39A5 SLC9A1 RHBG EPCAM MAP7 TJP1
CD81 CAV1 SLC51A C5AR1 PDPN SLC16A3 ABCC1 NAIP CLDN1 KCNJ16 TGFA INPPL1 SLC6A13 PHLDB1 NUMB SLC38A1 ATP2B1 SLC22A7 DST ANXA13 NEDD9 SLC47A1 SLC4A1 GPIHBP1 PLPP3
SLC16A10 SLCO1C1 CLDN19 ENPP1 ATP1B3 ANXA2 HEPH PDGFB PLEKHG4B ATP1A4 TEK SLC30A1 LLGL1 MLC1 SLCO2B1 ABCC6 SLC13A3 FXYD4 AQP7 SLC12A6 AQP9 SLC51B SLC16A6 SLC26A1 TACSTD2
KCNJ10 SLC31A1 KCNC2 SLC4A5 SLC1A5 LPO AQP8 CALHM3 SLC22A2 SLC43A3 B4GALT1 BEST1 MUC20 ANK2 BEST2 SLC23A1 AQP3 MYO1A DOCK7 FOLR2 SLC26A6 SLC26A11 CXADR LDLR SLC4A9
NDRG4 SLC5A6 EPB41 SLC22A8 NOD1 HFE DLG1 SLCO6A1 LIN7C KCNQ1 CLCA2 SLC19A1 MYO1E SLC4A11 SCRIB PTH1R ERBB2 DSTYK CLCN2 SLC4A2 IDE SLC12A2 BSND SLC7A8 CLASP1
GKN1 LRRC7 EZR TFRC FLOT1 AJAP1 AURKA ADCY8 SLC4A4 SLC6A12 CLCNKB CALHM1 SLC29A1 SLC22A6 SLC22A1 MPP3 SLCO5A1 MPP2 C5AR2 SHROOM4 VSIG1 SLC2A1 SLC6A6 SPEF1 CLASP2
SLC7A7 STX4 CASK CADM1 SLC26A7 RHCG ANK3 AQP10 LIN7B LIN7A SLC10A1 SLC14A1 SLCO1B3 SLC16A12 PDZD11 TSHR PKD1 MYO1D SLC7A5 SLC3A2 SLC43A2 RAB17 FLOT2 ABCC4 SLC27A1
SLC22A5 CD34 SLC22A9 MTTP CNNM2 CEACAM1 DISP1 ADRA2A SLC6A9 SLCO4C1 NKD2 OSCP1 UMOD SLC22A4 SLC46A1 EGFR SLC40A1 SLC29A2 SLCO3A1 LDLRAP1 ABCC3 ANK1 SLC9A4 SLC1A3 FRMPD2
C1D
